# BUD21

Organism: Saccharomyces cerevisiae
Source: YeastEnrichr library PPI Hubs BioGRID 2018
Set type: interaction partners of the named gene

Genes (54):
ATG1 BFR1 BMS1 CCR4 CMK1 DHH1 ECM16 ENP1 ESS1 FAF1 GIS2 GLC7 HEK2 IMP3 IPK1 KRE33 KRR1 MLP2 MMS22 MPP10 MPT5 NAN1 NOC4 NOP14 NOP56
NOP58 ORC1 PDE2 PRP4 PWP2 RPF2 RPL4B RPL7B RPS8A RPS8B RRP12 RRP5 RRP9 SCL1 SKY1 SWE1 TMA17 UBP3 UTP10 UTP13 UTP15 UTP18 UTP20 UTP22 UTP4
UTP7 UTP8 YCK1 YCK2
